Organism: Homo sapiens
Source: Enrichr library DisGeNET
Set type: genes associated with a disease
Resource: https://www.disgenet.org

Genes (395):
AAGAB, ABCG2, ACTB, ACVRL1, ADRB2, AFP, AGER, AGT, AHSA1, AICDA, AIMP2, AKT1, AKT2, ALK, ALOX5, APOC3, APTX, AR, ARHGEF5, ARR3, ARSA, ATD, ATM, ATR, ATXN3,
AXIN1, BAX, BIK, BIRC2, BIRC3, BLM, BMI1, BMP1, BRAF, BRCA1, BRCA2, BTF3, C11orf65, C12orf75, CANT1, CASP3, CASP8, CASP9, CASR, CAT, CAV1, CCDC6, CCL16, CCL2, CCL24,
CCN1, CCNA1, CCNB1, CCNB2, CCND1, CCNH, CD38, CD40, CD40LG, CDC25C, CDH13, CDK1, CDK2, CDKN1A, CDKN2A, CDKN3, CENPV, CHAF1A, CHEK1, CHEK2, CHKB, CKAP4, CLSPN, CMC4, CNKSR3,
COMMD3-BMI1, CRK, CRYAB, CTLA4, CUL5, CXADR, CXADRP1, CXCL10, CXCL12, CXCL8, CXCR4, CYSLTR1, DDX53, DEK, DHFR, DLG4, DLL1, DNER, DNTT, DOCK3, DRD2, DUSP26, DYNC2H1, E2F1, E2F3,
E2F4, EDN1, EGF, EGFR, EIF1AX, ENDOV, ENG, EPHB2, ERBB2, ETS1, ETV6, EZH2, F11R, F9, FANCD2, FAS, FCER1G, FCGRT, FDPS, FES, FEV, FN1, FOSL1, FOXA1, FOXM1,
FOXO3, FSTL1, FXN, G6PD, GADD45A, GCLC, GCLM, GDF15, GLI1, GOPC, GOT2, GPNMB, GPR132, GPX1, GRAP2, GRIA4, GTF2H3, GYPA, H1-0, H2AX, H4C1, H4C11, H4C12, H4C13, H4C14,
H4C15, H4C16, H4C2, H4C3, H4C4, H4C5, H4C6, H4C8, H4C9, HAVCR1, HDAC1, HDAC4, HERPUD1, HES1, HGF, HIF1A, HINFP, HLA-C, HLA-DPB1, HLA-DRB1, HPRT1, IFNB1, IFNG, IFT172, IFT80,
IGH, IGHV3-69-1, IGHV3OR16-7, IL2, IL2RG, IL4, IL4R, IRS1, IRS2, ISG15, ITCH, IYD, JAK3, KAT2B, KATNB1, KIT, KLRC4-KLRK1, KLRK1, KPNA4, KRAS, KRT20, L1CAM, LAMC2, LBR, LCN2,
LGALS3, LIG3, LIG4, LOC102723407, LOX, LRRC59, LTC4S, MAPK1, MAPK14, MAPK3, MAS1, MCM5, MCM7, MDM2, MED1, MIR146A, MIR17HG, MIR21, MIR222, MIR30A, MIR30D, MIR421, MMP3, MMP9, MMUT,
MOK, MRE11, MT-TA, MT1A, MTCP1, MTOR, MUC1, MUC4, MUC5AC, MUC5B, NABP2, NBN, NCAM1, NCOR2, NES, NEUROD1, NFATC1, NFKB1, NFKBIA, NHEJ1, NLRP2, NME1, NOTCH1, NPAT, NR1I3,
NRAS, NTRK1, OGFR, OR2AG1, PAH, PAX8, PCLAF, PDLIM7, PEBP1, PEDS1, PEDS1-UBE2V1, PIK3CA, PIK3CB, PIK3CD, PIK3CG, PJA2, PKD1, PLAT, PLAU, PLK1, PML, PNKP, POLD1, POLDIP2, POTEF,
PPARG, PPBP, PPM1D, PRDX3, PRKAR1A, PRKDC, PSMB6, PSMB9, PSMC1, PSME3, PTCH1, PTEN, PTGDR2, PTGS1, RAB1A, RAD50, RAG1, RAG2, RAP1GAP, RASAL1, RASGRF1, RBM45, RBMS1, RET, RIMS2,
RNF168, RNF19A, ROS1, RPE65, RPS6KA3, RREB1, S100A8, S100A9, SCD, SERPINA1, SERPINC1, SESN2, SETD2, SETX, SGSM3, SH2D1A, SHH, SLC12A9, SLC1A5, SLC22A2, SLC5A5, SMAD7, SMC1A, SNAP25, SOD1,
SOD2, SOX2, SPG7, SPSB1, SPTBN2, SSAV1, SSB, STAT3, STAT5B, STMN2, SUMF2, SYP, TAF1, TAS2R38, TBXA2R, TBXAS1, TCEAL4, TCL1A, TCL1B, TCP1, TDP1, TERC, TERF1, TERT, TFCP2L1,
TFRC, TG, THY1, TIMELESS, TM7SF2, TOP1, TOP2A, TP53, TP53BP1, TP63, TRA, TRAF3IP2, TRAT1, TRBV20OR9-2, TREX1, TRIM13, TRIM28, TRIM29, TSC1, TSHR, TSTD1, TTC21B, TTK, TWIST1, TXNIP,
TYR, UBE2V1, ULBP2, UPF1, UVRAG, VHL, VIM, WDR19, XRCC1, XRCC5, XRCC8, XRS, YY1, ZC3H12D, ZNF148, ZNF253, ZNF436, ZNF569, ZNF629, ZNF763

Set: Ataxia Telangiectasia
